Organism: Arabidopsis thaliana
Source: Gene Ontology annotations
Aspect: molecular function
Evidence codes: IEA electronic annotation

Genes annotated directly (1):
- AT5G44450 (alpha amino-terminal protein methyltransferase): enables, IEA

GO term: N-terminal protein N-methyltransferase activity
Catalysis of the transfer of a methyl group from S-adenosyl-L-methionine (AdoMet) to the alpha-amino group of the N-terminal amino or imino acid residue of a protein substrate. For example, yeast Tae1p and mammalian family member METTL11A preferentially modify the N-terminal residue of substrates with the N-terminal sequence X-Pro-Lys, where X can be Pro, Ala, or Ser.
Identifier: GO:0071885
Parent terms: is a protein methyltransferase activity; is a S-adenosylmethionine-dependent methyltransferase activity
